Organism: Homo sapiens
Source: Enrichr library Rummagene kinases
Set type: gene sets mined from supplementary tables of open-access papers
Resource: https://rummagene.com/

Genes (13):
CTNNB1, ITGAL, MYOC, SBDS, HIF1A, HNF4A, FOS, IDO1, MAPK14, FBN1, CD24, PROX1, FOXO1

Gene set: PMC10236829-12885 2023 10961 MOESM3 ESM.pdf-4-MAP3K7 MAP3K7
Study: PMC10236829
